GO term: fatty acid catabolic process
Species: Xenopus laevis
Database: Gene Ontology annotations
Description: The chemical reactions and pathways resulting in the breakdown of a fatty acid, any of the aliphatic monocarboxylic acids that can be liberated by hydrolysis from naturally occurring fats and oils. Fatty acids are predominantly straight-chain acids of 4 to 24 carbon atoms, which may be saturated or unsaturated; branched fatty acids and hydroxy fatty acids also occur, and very long chain acids of over 30 carbons are found in waxes.
Identifier: GO:0009062
Synonyms: fatty acid breakdown; fatty acid catabolism; fatty acid degradation
Parent terms: is a fatty acid metabolic process; is a lipid catabolic process; is a monocarboxylic acid catabolic process
Child terms with annotated genes: fatty acid alpha-oxidation (4); fatty acid beta-oxidation (21); long-chain fatty acid catabolic process (1)
Aspect: biological process
Evidence codes: IEA electronic annotation

Genes annotated directly (3):
- decr2.L (2,4-dienoyl-CoA reductase 2 L homeolog): acts upstream of or within, IEA
- pccb.L (propionyl-CoA carboxylase subunit beta L homeolog): acts upstream of or within, IEA
- pccb.S (propionyl-CoA carboxylase subunit beta S homeolog): acts upstream of or within, IEA

Further genes annotated to more specific terms (26):
etfb.L, acox1.L, cpt1al.L, ilvbl, acox3.L, acadm.S, ech1.L, phyh.S, acadvl.L, acat1.L, acadm.L, acoxl.L, phyh.L, hadha.S, ehhadh.S, acox1.S, cpt2.L, hadha.L, acox2.L, hacl1.L, cpt1b.L, hsd17b4.L, acat1.S, cpt2.S, echs1.L,
acadl.L
